pulmonary venoocclusive disease 2
Homo sapiens, Rat Genome Database disease ontology annotations

A pulmonary venoocclusive disease that has material basis in homozygous or compound heterozygous mutation in the EIF2AK4 gene on chromosome 15q15 and that is characterized histologically by widespread fibrous intimal proliferation of septal veins and preseptal venules, and is frequently associated with pulmonary capillary dilatation and proliferation.

Identifier: DOID:0081269
Synonyms: EIF2AK4-RELATED CONDITION; EIF2AK4-RELATED DISORDERS; Familial Pulmonary Capillary Hemangiomatosis; Pulmonary Venoocclusive Disease 2, Autosomal Recessive; PVOD2
Parent terms: is a autosomal recessive disease; is a capillary hemangioma; is a pulmonary venoocclusive disease; is a Lung Neoplasms
Evidence codes: IAGP association of genotype and phenotype

Genes annotated directly (1):
- EIF2AK4 (eukaryotic translation initiation factor 2 alpha kinase 4): IAGP from ClinVar; IAGP from OMIM; IAGP from ClinVar PMID:12215525; 6 more
